Tyk2
Mus musculus, miEAA, NPInter mature

microRNAs (12):
- mmu-miR-466d-3p
- mmu-miR-298-5p
- mmu-miR-709
- mmu-miR-297c-3p
- mmu-miR-326-3p
- mmu-miR-297b-3p
- mmu-miR-297a-5p
- mmu-miR-188-3p
- mmu-miR-330-3p
- mmu-miR-1958
- mmu-miR-466k
- mmu-miR-675-3p
